# AD001527.7

Organism: Homo sapiens
Source: miEAA, NPInter mature

microRNAs (8):
hsa-miR-130a-3p hsa-miR-224-5p hsa-miR-23a-3p hsa-miR-23b-3p hsa-miR-23c hsa-miR-3184-3p hsa-miR-423-5p hsa-miR-665
